Chd4 (chromodomain helicase DNA binding protein 4)
Mus musculus, RegNetwork

Targets (24):
Tcf12, Hoxa2, Foxp3, Nfe2, Ep300, Nab2, Ewsr1, Sox2, Nphp4, Nanog, Esrrb, Pou5f1, Vezf1, Rorc, L3mbtl2, Tcf3, Tfcp2l1, Zfp819, Pcbd1, Ssbp4, Trip13, Sall4, Gata1, Mta2
